# BERBERINE

Organism: Homo sapiens
Source: DGIdb

Targets (4):
- CYP1A2 (cytochrome P450 family 1 subfamily A member 2): DTC
- CYP2D6 (cytochrome P450 family 2 subfamily D member 6 (gene/pseudogene)): inhibitor; DTC, GuideToPharmacology
- SLC6A4 (solute carrier family 6 member 4): PharmGKB
- TERT (telomerase reverse transcriptase): TTD
